# carbohydrate transport

Organism: Drosophila melanogaster
Source: Gene Ontology annotations
Aspect: biological process
Evidence codes: IBA biological aspect of ancestor; IEA electronic annotation

The directed movement of carbohydrate into, out of or within a cell, or between cells, by means of some agent such as a transporter or pore. Carbohydrates are a group of organic compounds based of the general formula Cx(H2O)y.

Genes annotated directly (2):
- CG7272 (uncharacterized protein): involved in, IBA
- slv (saliva): involved in, IBA

Genes annotated directly: involved in, IEA (18):
CG1208 CG1213 CG14606 CG15406 CG15408 CG3285 CG33281 CG33282 CG4607 CG6484 CG8249 CG8837 Glut3 nebu pippin sut4 Tret1-1 Tret1-2

Further genes annotated to more specific terms (19):
CG14605, CG17929, CG17930, CG31100, CG32053, CG32054, CG6293, CG6901, CG7882, Glut1, lovit, MFS3, Slc45-1, Smvt, Srg2, sut1, sut2, sut3, Ugalt

Identifier: GO:0008643
Parent terms: is a transport
Child terms with annotated genes: oligosaccharide transport (5); carbohydrate transmembrane transport (37)
